VU0255035
Homo sapiens, DGIdb

Targets (5):
- CHRM1 (cholinergic receptor muscarinic 1): inhibitor; GuideToPharmacology
- CHRM2 (cholinergic receptor muscarinic 2): inhibitor; GuideToPharmacology
- CHRM3 (cholinergic receptor muscarinic 3): inhibitor; GuideToPharmacology
- CHRM4 (cholinergic receptor muscarinic 4): inhibitor; GuideToPharmacology
- CHRM5 (cholinergic receptor muscarinic 5): inhibitor; GuideToPharmacology
